GO term: ribosome biogenesis
Species: Sus scrofa
Database: Gene Ontology annotations
Description: A cellular process that results in the biosynthesis of constituent macromolecules, assembly, and arrangement of constituent parts of ribosome subunits; includes transport to the sites of protein synthesis.
Identifier: GO:0042254
Synonyms: ribosome biogenesis and assembly
Parent terms: is a ribonucleoprotein complex biogenesis
Child terms with annotated genes: ribosomal subunit export from nucleus (10); rRNA processing (190); ribosome assembly (52); ribosomal large subunit biogenesis (79); ribosomal small subunit biogenesis (98)
Aspect: biological process
Evidence codes: IBA biological aspect of ancestor; IEA electronic annotation; ISS sequence or structural similarity

Genes annotated directly (2):
- RPS28 (ribosomal protein S28): involved in, ISS; IEA
- URB2 (URB2 ribosome biogenesis homolog): involved in, IBA

Genes annotated directly: involved in, IBA; IEA (5):
- NVL (nuclear VCP like)
- DDX31 (DEAD-box helicase 31)
- CUL4A (cullin 4A)
- CUL4B (cullin 4B)
- GRWD1 (glutamate rich WD repeat containing 1)

Genes annotated directly: involved in, IEA (28):
- RRS1 (ribosome biogenesis regulator 1 homolog)
- DHX37 (DEAH-box helicase 37)
- A0A287AJR4
- RCL1 (RNA terminal phosphate cyclase like 1)
- ZNF658 (zinc finger protein 658)
- BOP1 (BOP1 ribosomal biogenesis factor)
- MTG2 (mitochondrial ribosome associated GTPase 2)
- BMS1 (BMS1 ribosome biogenesis factor)
- RPLP0 (ribosomal protein lateral stalk subunit P0)
- GTPBP4 (GTP binding protein 4)
- SNU13 (small nuclear ribonucleoprotein 13)
- PES1 (pescadillo ribosomal biogenesis factor 1)
- SBDS (SBDS ribosome maturation factor)
- RPL7A (ribosomal protein L7a)
- IMP3 (IMP U3 small nucleolar ribonucleoprotein 3)
- KRR1 (KRR1 small subunit processome component homolog)
- GTPBP10 (GTP binding protein 10)
- WDR12 (WD repeat domain 12)
- TSR1 (TSR1 ribosome maturation factor)
- NOP10 (NOP10 ribonucleoprotein)
- DDX47 (DEAD-box helicase 47)
- NOC4L (nucleolar complex associated 4 homolog)
- NPM1 (nucleophosmin 1)
- XPO1 (exportin 1)
- WDR75 (WD repeat domain 75)
- RRP7A (ribosomal RNA processing 7 homolog A)
- A0A5G2QBT0
- GAR1 (GAR1 ribonucleoprotein)

Genes annotated directly: involved in, IEA; IBA (4):
RBIS NAF1 A0A8D0RTA1 A0A287BHT2

Shown not to apply (1):
- ABCF1 (ATP binding cassette subfamily F member 1): involved in, ISS

Further genes annotated to more specific terms (239):
A0A286ZMZ7 A0A286ZYG1 A0A287A5G4 A0A287ARH8 A0A287ATQ7 A0A287B0N5 A0A287B0X4 A0A287BJ29 A0A287BLX7 A0A4X1TRA8 A0A4X1VT12 A0A5G2QJQ4 A0A5G2QVN8 A0A8D1HCE4 A0A8W4F8C7 A0A8W4F8G1 A0A8W4F8S1 A0A8W4FC26 A0A8W4FJS7 A0A8W4FJT2 A0A8W4FLW0 A0A8W4FMS6 AATF ABT1 ADNP2
AFG2A AFG2B AK6 ARID4B BRIX1 BUD23 BYSL C1D CINP DCAF13 DDX18 DDX27 DDX28 DDX3X DDX49 DDX52 DDX54 DDX55 DHX30 DIMT1 DIS3 DKC1 DNTTIP2 DROSHA EBNA1BP2
EFL1 EIF5B EIF6 EMG1 ERAL1 ERI1 ERI2 ERI3 ESF1 EXOSC1 EXOSC10 EXOSC2 EXOSC3 EXOSC4 EXOSC7 EXOSC8 EXOSC9 F1SUY3 F1SV16 FASTKD2 FBL FBLL1 FCF1 FDXACB1 FSAF1
FTSJ3 GEMIN4 GTF3A HEATR1 HNRNPM IMP4 KRI1 LAS1L LOC100525613 LOC100626988 LOC100739087 LOC110262272 LSG1 LTV1 LYAR MAK16 MALSU1 MDN1 METTL15 METTL17 METTL25B MPHOSPH10 MPHOSPH6 MPV17L2 MRM1
MRM2 MRM3 MRPS2 MRTO4 MTG1 MTREX MYG1 NAT10 NDUFAB1 NGDN NGRN NHP2 NIP7 NOB1 NOL10 NOL11 NOL6 NOL7 NOL9 NOM1 NOP14 NOP16 NOP2 NOP53 NOP56
NOP58 NOP9 NSA2 NSUN2 NSUN4 NSUN5 NSUN6 NUP160 NUP88 PAK1IP1 PASK PDCD11 PELP1 PERM1 PIH1D1 PIH1D2 PIN4 PNO1 POP1 POP4 POP7 PPAN PRKDC PWP1 PWP2
RAN RCC1L REXO1 REXO4 REXO5 RIOK1 RIOK3 RNase_MRP RPF1 RPF2 RPL14 RPL26 RPL27 RPL35 RPL35A RPL5 RPL7 RPL7L1 RPS11 RPS12 RPS13 RPS14 RPS15A RPS16 RPS17
RPS19 RPS19BP1 RPS21 RPS23 RPS27 RPS27L RPS3A RPS4X RPS7 RPS8 RPS9 RPSA RPUSD1 RPUSD2 RPUSD3 RPUSD4 RRP1 RRP15 RRP1B RRP36 RRP8 RRP9 RSL24D1 SART1 SDAD1
SDE2 SLX9 SRFBP1 SURF6 TBL3 TENT4B TFB1M TFB2M TMA16 TRMT112 TSR2 TSR3 TTLL13 TUFM URB1 UTP11 UTP14A UTP15 UTP18 UTP20 UTP23 UTP25 UTP3 UTP4 UTP6
WDR18 WDR3 WDR36 WDR43 WDR46 WDR55 WDR74 XRCC5 YBEY ZCCHC4 ZNF574 ZNF622 ZNHIT3 ZNHIT6
